# L-histidine biosynthetic process

Organism: Candida albicans SC5314
Source: Gene Ontology annotations
Aspect: biological process
Evidence codes: IBA biological aspect of ancestor; IGI genetic interaction; IMP mutant phenotype; ISS sequence or structural similarity

The chemical reactions and pathways resulting in the formation of L-histidine, 2-amino-3-(1H-imidazol-4-yl)propanoic acid.

Genes annotated directly (6):
- CAALFM_C405640CA (1-(5-phosphoribosyl)-5- ((5-phosphoribosylamino)methylideneamino)imidazole-4-carboxamide isomerase): involved in, IBA
- CAALFM_C703650WA (histidinol-phosphatase): involved in, IBA
- HIS1 (ATP phosphoribosyltransferase): acts upstream of or within, IGI with SGD:S000000857 PMID:7489899; IMP PMID:7489899; IMP PMID:20737428 | involved in, IBA
- HIS3 (imidazoleglycerol-phosphate dehydratase): acts upstream of or within, IGI with SGD:S000005728 PMID:3900642 | involved in, IBA
- HIS4 (trifunctional histidinol dehydrogenase/phosphoribosyl-AMP cyclohydrolase/phosphoribosyl-ATP diphosphatase): acts upstream of or within, IMP PMID:2163392; IMP PMID:9778800; IMP PMID:17964203 | involved in, IBA
- PRS1 (ribose phosphate diphosphokinase subunit): acts upstream of or within, ISS PMID:8553701

Identifier: GO:0000105
Synonyms: histidine anabolism; histidine biosynthesis; histidine formation; histidine synthesis
Parent terms: is a amino acid biosynthetic process; is a aromatic amino acid biosynthetic process; is a imidazole-containing compound metabolic process; is a proteinogenic amino acid biosynthetic process
